GO term: monoatomic cation transmembrane transporter activity
Species: Dictyostelium discoideum
Database: Gene Ontology annotations
Description: Enables the transfer of cation from one side of a membrane to the other.
Identifier: GO:0008324
Synonyms: transmembrane cation transporter activity
Parent terms: is a monoatomic ion transmembrane transporter activity
Child terms with annotated genes: monoatomic cation channel activity (31); proton transmembrane transporter activity (58); solute:monoatomic cation symporter activity (4); ATPase-coupled monoatomic cation transmembrane transporter activity (28); monoatomic cation efflux transmembrane transporter activity (1); metal ion transmembrane transporter activity (70)
Aspect: molecular function
Evidence codes: IBA biological aspect of ancestor; IEA electronic annotation

Genes annotated directly (1):
- DDB_G0285541 (hypothetical protein): enables, IEA; IBA

Genes annotated directly: enables, IEA (8):
- DDB_G0292412 (cation transporter)
- DDB_G0278609 (hypothetical protein)
- DDB_G0291141 (cation diffusion facilitator family protein)
- CAX1 (DUF307 family protein)
- DDB_G0283629 (cation diffusion facilitator family protein)
- DDB_G0282067 (cation diffusion facilitator family protein)
- DDB_G0269332 (cation diffusion facilitator family protein)
- DDB_G0286639 (hypothetical protein)

Further genes annotated to more specific terms (124):
DDB_G0281489, DDB_G0279183, DDB_G0273675, p80, ndufs4, DDB_G0276801, nhe1, DDB_G0275813, DDB_G0269864, mmgt, cxdA, nad6, DDB_G0285587, DDB_G0270186, atp5C1, DDB_G0277181, DDB_G0289715, patB, atp5O, DDB_G0284605, nad3, nad11, mcfF, ndufs8, DDB_G0269046,
DDB_G0279065, DDB_G0275951, nad7, DDB_G0292478, DDB_G0272999, p2xA, vatD-1, mcfU, patA, nad4, DDB_G0275815, atp7a, vatP, cox3, DDB_G0273809, cxgS, DDB_G0278047, DDB_G0282801, zntA, DDB_G0272220, vatE, nad2, vatB, vatM, atp5D,
zntD, nad1, kcnma1, atp9, DDB_G0289473, DDB_G0270104, DDB_G0286429, DDB_G0290253, vatD-2, zntC, ndufs7, vatH, DDB_G0287959, DDB_G0269220, DDB_G0277515, vatF, potA, cxgE, vatA, DDB_G0274331, mcfE, DDB_G0286043, nad9, DDB_G0267924, DDB_G0281643,
DDB_G0267582, DDB_G0277971, DDB_G0274141, DDB_G0284955, DDB_G0273235, p2xB, ndufv2, DDB_G0273091, DDB_G0284849, DDB_G0281921, DDB_G0289105, DDB_G0281877, p2xC, DDB_G0291384, iplA, DDB_G0270160, ionA, zntB, atp5b, DDB_G0271672, ndufv1, DDB_G0287617, atp6, DDB_G0275169, DDB_G0268810,
DDB_G0289985, cytB, atp1, DDB_G0269590, DDB_G0289707, DDB_G0288055, orfR1062, nramp1, nad4L, cyc1, DDB_G0285299, DDB_G0292830, atp5e, DDB_G0278675, DDB_G0285545, nad5, cox1/2, vatC, DDB_G0291275, DDB_G0282971, p2xD, DDB_G0268360, p2xE, ucr
